Hip Dysplasia
Homo sapiens, DisGeNET, all sources

UMLS: C1328407
Class: Anatomical Abnormality

Score 0.1 to 0.3 (114):
- COL2A1 (collagen type II alpha 1 chain)
- UFSP2 (UFM1 specific peptidase 2)
- ARSB (arylsulfatase B)
- RERE (arginine-glutamic acid dipeptide repeats)
- ATP6V1E1 (ATPase H+ transporting V1 subunit E1)
- ATP7A (ATPase copper transporting alpha)
- ATR (ATR checkpoint kinase)
- CACNA1C (calcium voltage-gated channel subunit alpha1 C)
- CENPE (centromere protein E)
- COL1A1 (collagen type I alpha 1 chain)
- COL1A2 (collagen type I alpha 2 chain)
- COL6A1 (collagen type VI alpha 1 chain)
- COL9A1 (collagen type IX alpha 1 chain)
- COL9A2 (collagen type IX alpha 2 chain)
- COL9A3 (collagen type IX alpha 3 chain)
- COMP (cartilage oligomeric matrix protein)
- ATN1 (atrophin 1)
- SLC26A2 (solute carrier family 26 member 2)
- DVL1 (dishevelled segment polarity protein 1)
- DVL3 (dishevelled segment polarity protein 3)
- MECOM (MDS1 and EVI1 complex locus)
- EXT1 (exostosin glycosyltransferase 1)
- BPTF (bromodomain PHD finger transcription factor)
- FZD2 (frizzled class receptor 2)
- GABRD (gamma-aminobutyric acid type A receptor subunit delta)
- GLE1 (GLE1 RNA export mediator)
- GLI3 (GLI family zinc finger 3)
- GUSB (glucuronidase beta)
- HNRNPK (heterogeneous nuclear ribonucleoprotein K)
- HOXA11 (homeobox A11)
- HSPG2 (heparan sulfate proteoglycan 2)
- LMNA (lamin A/C)
- MATN3 (matrilin 3)
- KMT2A (lysine methyltransferase 2A)
- MMP13 (matrix metallopeptidase 13)
- MYH7 (myosin heavy chain 7)
- TONSL (tonsoku like, DNA repair protein)
- PCNT (pericentrin)
- RAD21 (RAD21 cohesin complex component)
- RBBP8 (RB binding protein 8, endonuclease)
- SKI (SKI proto-oncogene)
- SLC6A3 (solute carrier family 6 member 3)
- TRPS1 (transcriptional repressor GATA binding 1)
- TTN (titin)
- UMPS (uridine monophosphate synthetase)
- WNT5A (Wnt family member 5A)
- GDF5 (growth differentiation factor 5)
- LZTR1 (leucine zipper like post translational regulator 1)
- USP9X (ubiquitin specific peptidase 9 X-linked)
- SMC1A (structural maintenance of chromosomes 1A)
- KCNAB2 (potassium voltage-gated channel subfamily A regulatory beta subunit 2)
- AP3B1 (adaptor related protein complex 3 subunit beta 1)
- SMC3 (structural maintenance of chromosomes 3)
- AP4M1 (adaptor related protein complex 4 subunit mu 1)
- RAB11B (RAB11B, member RAS oncogene family)
- PIGL (phosphatidylinositol glycan anchor biosynthesis class L)
- TBX4 (T-box transcription factor 4)
- ADAMTS2 (ADAM metallopeptidase with thrombospondin type 1 motif 2)
- IRX5 (iroquois homeobox 5)
- TRAIP (TRAF interacting protein)
- FARS2 (phenylalanyl-tRNA synthetase 2, mitochondrial)
- EBP (EBP cholestenol delta-isomerase)
- AP4B1 (adaptor related protein complex 4 subunit beta 1)
- PLK4 (polo like kinase 4)
- PRDM5 (PR/SET domain 5)
- POLR3A (RNA polymerase III subunit A)
- AP4S1 (adaptor related protein complex 4 subunit sigma 1)
- RNF13 (ring finger protein 13)
- PUF60 (poly(U) binding splicing factor 60)
- CEP152 (centrosomal protein 152)
- BICD2 (BICD cargo adaptor 2)
- AP4E1 (adaptor related protein complex 4 subunit epsilon 1)
- SLC35A3 (solute carrier family 35 member A3)
- SHPK (sedoheptulokinase)
- NIPBL (NIPBL cohesin loading factor)
- POLR1A (RNA polymerase I subunit A)
- VPS33B (VPS33B late endosome and lysosome associated)
- PGAP2 (post-GPI attachment to proteins 2)
- ANKRD11 (ankyrin repeat domain 11)
- GMNN (geminin DNA replication inhibitor)
- NIN (ninein)
- INPP5K (inositol polyphosphate-5-phosphatase K)
- SETD5 (SET domain containing 5)
- ATAD3A (ATPase family AAA domain containing 3A)
- CHD7 (chromodomain helicase DNA binding protein 7)
- PIGV (phosphatidylinositol glycan anchor biosynthesis class V)
- NGLY1 (N-glycanase 1)
- MBD5 (methyl-CpG binding domain protein 5)
- CPAP (centrosome assembly and centriole elongation protein)
- HDAC8 (histone deacetylase 8)
- CCDC47 (coiled-coil domain containing 47)
- THOC2 (THO complex subunit 2)
- SELENON (selenoprotein N)
- WDR19 (WD repeat domain 19)
- TRPV4 (transient receptor potential cation channel subfamily V member 4)
- TRAPPC11 (trafficking protein particle complex subunit 11)
- VIPAS39 (VPS33B interacting protein, apical-basolateral polarity regulator, spe-39 homolog)
- PIEZO2 (piezo type mechanosensitive ion channel component 2)
- PRDM16 (PR/SET domain 16)
- SIL1 (SIL1 nucleotide exchange factor)
- VPS33A (VPS33A core subunit of CORVET and HOPS complexes)
- FA2H (fatty acid 2-hydroxylase)
- SLC2A10 (solute carrier family 2 member 10)
- CCDC8 (coiled-coil domain containing 8 subunit of 3M complex)
- ATRIP (ATR interacting protein)
- ZNF469 (zinc finger protein 469)
- MYO18B (myosin XVIIIB)
- PIGO (phosphatidylinositol glycan anchor biosynthesis class O)
- PIGY (phosphatidylinositol glycan anchor biosynthesis class Y)
- PGAP3 (post-GPI attachment to proteins phospholipase 3)
- AFG2A (AAA ATPase AFG2A)
- KANSL1 (KAT8 regulatory NSL complex subunit 1)
- PIGW (phosphatidylinositol glycan anchor biosynthesis class W)
- SH3PXD2B (SH3 and PX domains 2B)

Score below 0.1, mostly text-mined (14):
- ACTD (Acetabular dysplasia)
- FOXC1 (forkhead box C1)
- GH1 (growth hormone 1)
- HOXC@ (homeobox C cluster)
- IFNA1 (interferon alpha 1)
- IFNA13 (interferon alpha 13)
- MMP9 (matrix metallopeptidase 9)
- MAPK8 (mitogen-activated protein kinase 8)
- VDR (vitamin D receptor)
- SEMA4D (semaphorin 4D)
- DICER1 (dicer 1, ribonuclease III)
- ASPN (asporin)
- PPP1R2C (PPP1R2 family member C)
- GSC (goosecoid homeobox)
